Organism: Caenorhabditis elegans
Source: WormEnrichr library Phenotypes WormBase 2018
Set type: genes associated with a phenotype

Genes (30):
- lagr-1 (putative ceramide synthase lagr-1)
- ces-1 (C2H2-type domain-containing protein)
- eif-3.K (Eukaryotic translation initiation factor 3 subunit K)
- ced-2 (Cell death abnormality protein 2;SH3 domain-containing protein)
- unc-62 (Homeobox protein unc-62)
- hyl-1 (Ceramide synthase hyl-1;TLC domain-containing protein)
- F43G9.14 (ncRNA)
- cul-1 (Cullin-1)
- egl-1 (Programmed cell death activator egl-1)
- dre-1 (F-box domain-containing protein;F-box protein dre-1)
- ced-1 (Cell death abnormality protein 1)
- ces-2 (Transcription factor ces-2)
- ced-4 (Cell death protein 4)
- ced-9 (Apoptosis regulator ced-9)
- lin-59 (putative histone-lysine N-methyltransferase lin-59)
- ceh-20 (Homeobox protein ceh-20)
- F43G9.19 (ncRNA)
- ced-6 (Cell death protein 6)
- ned-8 (Ubiquitin-like protein NEDD8)
- mab-5 (Homeobox protein mab-5)
- ced-8 (Cell death abnormality protein 8)
- nuc-1 (Deoxyribonuclease-2)
- skr-1 (Skp1-related protein)
- vab-1 (Ephrin receptor 1)
- sel-10 (F-box/WD repeat-containing protein sel-10)
- ced-3 (Cell death protein 3 subunit p17)
- lin-39 (Homeobox protein lin-39)
- ced-7 (ABC transporter ced-7;ABC transporter domain-containing protein)
- ced-5 (Dedicator of cytokinesis protein 1)
- mpst-7 (Rhodanese domain-containing protein)

Gene set: programmed cell death variant WBPhenotype:0001172
